# Tight junction interactions

Organism: Homo sapiens
Source: Harmonizome dataset Reactome Pathways 2014
Set type: pathway

Genes (30):
- PARD6B (par-6 family cell polarity regulator beta)
- PALS1 (protein associated with LIN7 1, MAGUK p55 family member)
- CLDN7 (claudin 7)
- CLDN22 (claudin 22)
- CLDN1 (claudin 1)
- PATJ (PATJ crumbs cell polarity complex component)
- CLDN10 (claudin 10)
- CLDN19 (claudin 19)
- CLDN18 (claudin 18)
- CLDN6 (claudin 6)
- CLDN9 (claudin 9)
- CLDN5 (claudin 5)
- PRKCI (protein kinase C iota)
- CLDN12 (claudin 12)
- CLDN4 (claudin 4)
- CLDN11 (claudin 11)
- PARD6G (par-6 family cell polarity regulator gamma)
- CLDN17 (claudin 17)
- CLDN2 (claudin 2)
- CLDN16 (claudin 16)
- F11R (F11 receptor)
- CLDN20 (claudin 20)
- CLDN8 (claudin 8)
- CLDN3 (claudin 3)
- PARD3 (par-3 family cell polarity regulator)
- PARD6A (par-6 family cell polarity regulator alpha)
- CRB3 (crumbs cell polarity complex component 3)
- CLDN15 (claudin 15)
- CLDN23 (claudin 23)
- CLDN14 (claudin 14)

Link: http://www.reactome.org/PathwayBrowser/#/R-HSA-420029
